GO term: phosphatidylinositol-3,4,5-trisphosphate binding
Species: Gallus gallus
Database: Gene Ontology annotations
Description: Binding to phosphatidylinositol-3,4,5-trisphosphate, a derivative of phosphatidylinositol in which the inositol ring is phosphorylated at the 3', 4' and 5' positions.
Identifier: GO:0005547
Synonyms: PIP3 binding
Parent terms: is a anion binding; is a phosphatidylinositol phosphate binding
Aspect: molecular function
Evidence codes: IBA biological aspect of ancestor; IEA electronic annotation; ISS sequence or structural similarity

Genes annotated directly (10):
- ADAP1 (ArfGAP with dual PH domains 1): enables, IBA
- MYO1G (myosin IG): enables, IEA; ISS
- ARAP2 (ArfGAP with RhoGAP domain, ankyrin repeat and PH domain 2): enables, IEA; IBA
- MYO10 (myosin X): enables, IBA
- RAG2 (recombination activating gene 2): enables, IEA; ISS
- ZFYVE1 (zinc finger FYVE-type containing 1): enables, IBA; IEA
- ADAP2 (ArfGAP with dual PH domains 2): enables, IBA; IEA
- MAPKAP1 (mitogen-activated protein kinase associated protein 1): enables, ISS; IEA
- ARAP3 (ArfGAP with RhoGAP domain, ankyrin repeat and PH domain 3): enables, IEA; IBA
- ADAP1L (arf-GAP with dual PH domain-containing protein 1-like): enables, IBA

Genes annotated directly: enables, IEA (12):
- COMMD1 (copper metabolism domain containing 1)
- HIP1R (huntingtin interacting protein 1 related)
- OBSCN (obscurin, cytoskeletal calmodulin and titin-interacting RhoGEF)
- FUNDC2 (FUN14 domain containing 2)
- GBF1 (golgi brefeldin A resistant guanine nucleotide exchange factor 1)
- OGT (O-linked N-acetylglucosamine (GlcNAc) transferase)
- RACGAP1 (Rac GTPase activating protein 1)
- IQGAP2 (IQ motif containing GTPase activating protein 2)
- FCHSD2 (FCH and double SH3 domains 2)
- FERMT2 (fermitin family member 2)
- DNM1 (dynamin 1)
- DAPP1 (dual adaptor of phosphotyrosine and 3-phosphoinositides)
